# GO0015194 l serine transmembrane transporter activity

Organism: Mus musculus
Source: miEAA, miRWalk GO mature

microRNAs (7):
mmu-miR-136-5p mmu-miR-15a-5p mmu-miR-17-5p mmu-miR-190a-5p mmu-miR-26a-5p mmu-miR-297a-5p mmu-miR-9-5p
